Organism: Caenorhabditis elegans
Source: Gene Ontology annotations
Aspect: cellular component
Evidence codes: IDA direct assay; IEA electronic annotation

Genes annotated directly (10):
- C46G7.2 (uncharacterized protein): located in, IDA PMID:20226563
- csn-5 (COP9 signalosome complex subunit 5): located in, IDA PMID:19535455
- F21C10.7 (Ig-like domain-containing protein): located in, IEA
- mak-1 (MAP kinase-activated protein kinase mak-1): located in, IDA (part of body wall muscle cell) PMID:25851606; IEA
- myo-3 (Myosin-3): located in, IDA PMID:27009202; IDA PMID:6352051; IEA
- ttn-1 (Ig-like domain-containing protein;Titin;Titin homolog): located in, IDA PMID:20346955; IEA
- unc-15 (Paramyosin): located in, IDA PMID:27009202; IEA
- unc-22 (Twitchin;non-specific serine/threonine protein kinase): located in, IDA PMID:2833427; IEA
- unc-54 (Myosin-4): located in, IDA PMID:27009202; IEA
- unc-89 (Muscle M-line assembly protein unc-89): located in, IDA PMID:15313609

Further genes annotated to more specific terms (29):
cas-1, clp-1, cpna-1, eva-1, hsp-25, igdb-1, igdb-2, lim-8, mel-26, pat-2, pat-3, pat-4, pat-6, pxl-1, scpl-1, slo-1, spon-1, tln-1, tns-1, unc-112, unc-23, unc-52, unc-70, unc-82, unc-95,
unc-96, unc-97, unc-98, zyx-1

GO term: A band
The dark-staining region of a sarcomere, in which myosin thick filaments are present; the center is traversed by the paler H zone, which in turn contains the M line.
Identifier: GO:0031672
Synonyms: A disc; anisotropic disc; Q disc; transverse disc
Parent terms: is a cellular anatomical structure; part of sarcomere
Child terms with annotated genes: M band (31)
